Organism: Homo sapiens
Source: Human Phenotype Ontology gene annotations

Genes with this phenotype in their diseases (2):
- CADM3 (cell adhesion molecule 3): Charcot-Marie-Tooth disease, axonal, type 2FF (OMIM:619519, 1/4)
- DST (dystonin): lethal congenital contracture syndrome 12 (OMIM:621511, 1/1)

Phenotype: Weak grip
Reduced grip strength. Gripping is the motion by which the hand tightly grasps an object or other hand.
Identifier: HP:0033466
Parent terms: is a Hand muscle weakness
